# REACTOME_COLLAGEN_DEGRADATION

Organism: Mus musculus
Source: MSigDB 2026.2.Mm, Reactome pathways

Collagen degradation

Members (48):
Col10a1 Col11a1 Col11a2 Col12a1 Col13a1 Col15a1 Col18a1 Col19a1 Col25a1 Col26a1 Col2a1 Col3a1 Col4a1 Col4a2 Col4a5 Col4a6 Col5a1 Col5a2 Col5a3 Col6a1 Col6a2 Col6a3 Col6a5 Col6a6 Col7a1
Col8a1 Col8a2 Ctsb Ctsd Ctsk Ctsl Furin Mmp10 Mmp11 Mmp12 Mmp13 Mmp14 Mmp15 Mmp1b Mmp2 Mmp20 Mmp3 Mmp7 Mmp8 Mmp9 Phykpl Tmprss6 Try4

Exact source: R-MMU-1442490
